Organism: Homo sapiens
Source: Harmonizome dataset DisGeNET Gene-Disease Associations
Set type: disease
Association: gene-disease associations curated from genetic association studies
Measurement: genetic association by data aggregation from genome-wide association and other genetic association studies

Genes (13):
COL1A1 NDUFB11 PCGF2 KRAS COL5A1 FGFR1 HCCS TGFBR1 FBN1 FLNA PLD1 COX7B COL5A2

Gene list: Tricuspid Valve Prolapse
Link: https://www.disgenet.org/browser/0/1/0/C0040962
